Organism: Mus musculus
Source: miEAA, miRWalk Pathways mature

microRNAs (24):
mmu-let-7b-5p, mmu-miR-124-3p, mmu-miR-136-5p, mmu-miR-149-5p, mmu-miR-15a-5p, mmu-miR-16-5p, mmu-miR-17-5p, mmu-miR-181a-5p, mmu-miR-19b-3p, mmu-miR-223-3p, mmu-miR-24-3p, mmu-miR-26a-5p, mmu-miR-297a-5p, mmu-miR-301b-3p, mmu-miR-30e-5p, mmu-miR-324-3p, mmu-miR-340-5p, mmu-miR-34b-5p, mmu-miR-362-5p, mmu-miR-425-5p, mmu-miR-451a, mmu-miR-541-5p, mmu-miR-7b-5p, mmu-miR-9-5p

microRNA set: P04373 5HT1 type receptor mediated signaling pathway
